microRNA set: Sun1
Species: Mus musculus
Database: miEAA, NPInter mature

microRNAs (20):
mmu-miR-1950, mmu-miR-1952, mmu-miR-19a-3p, mmu-miR-202-3p, mmu-miR-203-3p, mmu-miR-25-3p, mmu-miR-302b-3p, mmu-miR-302c-3p, mmu-miR-32-5p, mmu-miR-330-3p, mmu-miR-350-3p, mmu-miR-363-3p, mmu-miR-367-3p, mmu-miR-431-3p, mmu-miR-466l-3p, mmu-miR-669b-5p, mmu-miR-680, mmu-miR-694, mmu-miR-92a-3p, mmu-miR-92b-3p
